# calcium-induced calcium release activity

Organism: Homo sapiens
Source: Gene Ontology annotations
Aspect: molecular function
Evidence codes: IDA direct assay; IEA electronic annotation; IMP mutant phenotype; ISS sequence or structural similarity

Enables transmembrane transfer of calcium ions from an intracellular store to the cytosol on induction by increased calcium concentration.

Genes annotated directly (5):
- BNIP1 (BCL2 interacting protein 1): enables, IDA (part of apoptotic process in response to mitochondrial fragmentation) PMID:29222049
- PKD2 (polycystin 2, transient receptor potential cation channel): enables, IDA PMID:11854751
- RYR1 (ryanodine receptor 1): enables, IMP PMID:26115329
- RYR2 (ryanodine receptor 2): enables, IDA PMID:17921453; IEA
- RYR3 (ryanodine receptor 3): enables, ISS

Identifier: GO:0048763
Parent terms: is a intracellularly gated calcium channel activity
Child terms with annotated genes: ryanodine-sensitive calcium-release channel activity (3)
